Disease: cutaneous lupus erythematosus
Species: Caenorhabditis elegans
Database: Alliance of Genome Resources disease annotations
Description: A lupus erythematosus that causes skin lesions on parts of the body that are exposed to sunlight.
Identifier: DOID:0050169
Synonyms: subacute cutaneous lupus erythematosus
Parent terms: is a skin disease; is a connective tissue disease; is a lupus erythematosus
Child terms with annotated genes: Chilblain lupus (2)
Evidence codes: IEA electronic annotation

Associated genes (2):
- nex-3 (Annexin): implicated via orthology, IEA based on ANXA1 (Hsa)
- W02F12.4 (Exonuclease domain-containing protein): implicated via orthology, IEA based on Trex1 (Mmu)

Further genes annotated to more specific terms (1):
sahd-1
